# HYOSCYAMINE

Organism: Homo sapiens
Source: Probes & Drugs

Targets (9):
- CHRM2 (cholinergic receptor muscarinic 2): cellular pActivity 8.34
- CHRM1 (cholinergic receptor muscarinic 1): biochemical pActivity 9.57; cellular pActivity 9.06
- POLB (DNA polymerase beta): biochemical pActivity 5.3
- KDM4E (lysine demethylase 4E): biochemical pActivity 4.4
- BLM (BLM RecQ like helicase): biochemical pActivity 5.85
- LMNA (lamin A/C): biochemical pActivity 4.45
- CHRM3 (cholinergic receptor muscarinic 3): biochemical pActivity 9.57; cellular pActivity 9.02
- CHRM4 (cholinergic receptor muscarinic 4): cellular pActivity 9.25
- CHRM5 (cholinergic receptor muscarinic 5): biochemical pActivity 9.66; cellular pActivity 8.52
